very long-chain fatty acid biosynthetic process (GO:0042761)
Drosophila melanogaster, FlyEnrichr library GO Biological Process GeneRIF

Set type: genes linked to the term through PubMed papers that mention both

Genes (9):
- AANATL2 (Arylalkylamine N-acetyltransferase-like 2)
- ACC (Acetyl-CoA carboxylase)
- Acsl (Acyl-CoA synthetase long-chain)
- bgm (bubblegum)
- hll (heimdall)
- Mtpalpha (Mitochondrial trifunctional protein alpha subunit)
- Mtpbeta (Mitochondrial trifunctional protein beta subunit)
- slo (slowpoke)
- wat (waterproof)
